# cerebral cortex (part 12 of 12)

Organism: Mus musculus
Source: Alliance of Genome Resources curated wild-type expression
Aspect: anatomical structure
Further genes annotated only to more specific terms: 1659

Genes expressed here, continued:
- Tnfrsf19: (TS23, RNA in situ) PMID:21267068
- Tnfrsf8: (TS28, RT-PCR)
- Tnfsf10: (TS28, RNA in situ) PMID:16602821
- Tnip1: (TS28, knock-in reporter) PMID:24194600
- Tnk2: (TS26, RNA in situ) PMID:16750431; (TS28, western) PMID:16750431; 4 more
- Tnks2 (tankyrase, TRF1-interacting ankyrin-related ADP-ribose polymerase 2): (TS28, knock-in reporter) PMID:24194600; (TS28, RNA in situ) PMID:15226823
- Tnni1: (TS28, knock-in reporter) PMID:24194600
- Tnni3: (TS22, RNA in situ) PMID:14681479
- Tnpo2: (TS28, knock-in reporter) PMID:24194600
- Tnrc6a: (TS27, RNA in situ) PMID:16033648; (TS21, RNA in situ) PMID:16033648; 1 more
- Tnrc6c: (TS27, RNA in situ) PMID:16033648; (TS21, RNA in situ) PMID:16033648
- Toe1 (target of EGR1, member 1 (nuclear)): (TS28, knock-in reporter) PMID:24194600
- Tomm6: (TS21, RNA in situ) PMID:15618518; (TS28, knock-in reporter) PMID:24194600
- Tomm70a: (TS22, RNA in situ) PMID:14681479
- Top2a: (TS22, RNA in situ) PMID:14681479
- Top2b: (TS22, RNA in situ) PMID:19521500; (TS28, RNA in situ) PMID:16602821
- Top3a: (TS21, RNA in situ) PMID:16033648
- Tor1a: (TS28, western) PMID:16458269; (TS28, western) PMID:20015956; 5 more
- Tor1aip1: (TS28, knock-in reporter) PMID:24194600
- Tor1b: (TS23, western) PMID:16458269; (TS26, western) PMID:20015956; 4 more
- Tor2a: (TS28, western) PMID:20015956
- Tox: (TS21, RNA in situ) PMID:15618518
- Tox4: (TS28, knock-in reporter) PMID:24194600
- Tpcn1 (two pore channel 1): (TS28, knock-in reporter) PMID:24194600; (TS28, RT-PCR) PMID:19557428
- Tpcn2: (TS28, RT-PCR) PMID:19557428
- Tpgs2: (TS28, knock-in reporter) PMID:24194600
- Tph1: (TS28, RNA in situ) PMID:16602821; (TS28, RT-PCR) PMID:19181488
- Tph2: (TS28, RNA in situ) PMID:16602821; (TS28, RT-PCR) PMID:19181488
- Tpi1: (TS25, RT-PCR) PMID:27215380; (TS22, RNA in situ) PMID:14681479
- Tpp1 (tripeptidyl peptidase I): (TS28, knock-in reporter); (TS24, RT-PCR) PMID:42072352; 5 more
- Tppp: (TS28, knock-in reporter) PMID:24194600
- Tpr: (TS25, immunohistochemistry) PMID:26510501
- Tra2a: (TS21, RNA in situ) PMID:16033648; (TS27, RNA in situ) PMID:16033648
- Tra2b: (TS21, RNA in situ) PMID:16033648; (TS23, immunohistochemistry) PMID:23818142; 3 more
- Trac: (TS28, RT-PCR)
- Traf3ip3: (TS28, RNA in situ) PMID:15226823
- Traf4: (TS22, RNA in situ) PMID:14681479
- Traip: (TS28, RNA in situ) PMID:15226823
- Trak1: (TS28, western) PMID:23395375
- Trak2: (TS28, western) PMID:23395375
- Trappc10: (TS22, RNA in situ) PMID:14681479
- Trappc2b: (TS28, knock-in reporter) PMID:24194600
- Trappc9: (TS27, immunohistochemistry) PMID:20004763; (TS27, RNA in situ) PMID:20004763; 3 more
- Trbv14: (TS28, RT-PCR)
- Trem2: (TS22, RNA in situ) PMID:30635555
- Trerf1: (TS28, RNA in situ) PMID:12556907; (TS22, RNA in situ) PMID:21122108
- Trhde: (TS28, RNA in situ) PMID:16123981
- Trhr: (TS22, RNA in situ) PMID:14681479
- Trib1: (TS28, RNA in situ) PMID:16602821
- Trib2: (TS28, knock-in reporter) PMID:24194600; (TS28, RNA in situ) PMID:16602821
- Trib3: (TS28, RNA in situ) PMID:16602821
- Tril: (TS26, RT-PCR) PMID:33903225; (TS23, RT-PCR) PMID:33903225
- Trim11: (TS20, RT-PCR) PMID:18628401
- Trim13: (TS27, RNA in situ) PMID:15618518
- Trim2: (TS21, RNA in situ) PMID:15618518; (TS22, RNA in situ) PMID:32610082; 2 more
- Trim21: (TS28, RNA in situ) PMID:16602821
- Trim24: (TS28, RNA in situ) PMID:10525195; (TS27, RNA in situ) PMID:10525195
- Trim25: (TS22, RNA in situ) PMID:14681479; (TS28, RNA in situ) PMID:7592654
- Trim28: (TS20, immunohistochemistry) PMID:38459149; (TS21, RNA in situ) PMID:15618518; 3 more
- Trim3: (TS27, RNA in situ) PMID:15618518; (TS28, knock-in reporter) PMID:24194600
- Trim30a (tripartite motif-containing 30A): (TS24, western) PMID:31910261; (TS28, western) PMID:31910261; 1 more
- Trim32: (TS22, immunohistochemistry) PMID:23828567
- Trim35: (TS21, RNA in situ) PMID:15618518
- Trim39 (tripartite motif-containing 39): (TS28, knock-in reporter) PMID:24194600
- Trim44: (TS28, RNA in situ) PMID:16602821
- Trim5: (TS28, RNA in situ) PMID:16602821
- Trim59: (TS28, knock-in reporter) PMID:24194600; (TS21, RNA in situ) PMID:15618518
- Trim62: (TS21, RNA in situ) PMID:15618518
- Trim67: (TS28, western) PMID:41085995; (TS28, western) PMID:29911180; 8 more
- Trim9: (TS22, RNA in situ) PMID:14681479; (TS26, western) PMID:24778312; 12 more
- Trip10: (TS22, western) PMID:22361215; (TS25, western) PMID:22361215; 4 more
- Trip13: (TS28, knock-in reporter) PMID:24194600; (TS22, RNA in situ) PMID:14681479
- Trip4: (TS28, RNA in situ) PMID:15226823; (TS25, RNA in situ) PMID:26924529
- Trip6 (thyroid hormone receptor interactor 6): (TS24, immunohistochemistry) PMID:25044744
- Trit1 (tRNA isopentenyltransferase 1): (TS22, RNA in situ) PMID:14681479; (TS28, knock-in reporter) PMID:24194600
- Trmt112: (TS24, RNA in situ) PMID:22685353; (TS21, RNA in situ) PMID:22685353
- Trmt1l: (TS28, knock-in reporter) PMID:17198746; (TS26, knock-in reporter) PMID:17198746
- Trmt2a: (TS28, RT-PCR) PMID:14614146; (TS27, RNA in situ) PMID:16033648
- Trmt9b: (TS28, RNA in situ) PMID:16602821
- Trnau1ap: (TS21, RNA in situ) PMID:16033648; (TS27, RNA in situ) PMID:16033648
- Trnp1: (TS28, immunohistochemistry) PMID:23622239; (TS27, immunohistochemistry) PMID:23622239; 1 more
- Trp53: (TS22, RNA in situ) PMID:9651526; (TS28, RT-PCR) PMID:34746147; 14 more
- Trp53bp2: (TS22, RNA in situ) PMID:14681479
- Trp53inp1: (TS22, RNA in situ) PMID:14681479
- Trp53inp2: (TS22, RNA in situ) PMID:18725516; (TS21, RNA in situ) PMID:17238154
- Trp73: (TS22, RNA in situ) PMID:30635555; (TS20, RNA in situ) PMID:21467208; 6 more
- Trpc4: (TS28, western) PMID:17345099; (TS24, RNA in situ) PMID:17345099; 3 more
- Trpc6: (TS21, RT-PCR) PMID:19094061
- Trpm2: (TS22, RNA in situ) PMID:14681479
- Trpm3: (TS24, RNA in situ) PMID:15226823
- Trpm7: (TS28, knock-in reporter) PMID:24194600
- Trpv1 (transient receptor potential cation channel, subfamily V, member 1): (TS28, RNA in situ) PMID:16602821
- Trpv3: (TS28, RNA in situ) PMID:16602821
- Trpv4 (transient receptor potential cation channel, subfamily V, member 4): (TS28, RNA in situ) PMID:16602821
- Trpv5: (TS28, RNA in situ) PMID:16602821
- Trpv6: (TS28, RNA in situ) PMID:16602821
- Tsc1: (TS28, RNA in situ) PMID:16602821
- Tsc2: (TS28, RNA in situ) PMID:16602821
- Tsc22d1: (TS22, RNA in situ) PMID:14681479
- Tsc22d4: (TS28, RT-PCR) PMID:15895388; (TS21, RNA in situ) PMID:15618518
- Tsg101: (TS28, RT-PCR)
- Tspan11: (TS28, knock-in reporter) PMID:24194600
- Tspan14: (TS28, RNA in situ) PMID:16602821
- Tspan18: (TS28, knock-in reporter) PMID:24194600
- Tspan5: (TS24, RNA in situ) PMID:11472858
- Tspan7: (TS28, RNA in situ) PMID:16602821
- Tspo (translocator protein): (TS28, RNA in situ) PMID:16602821
- Tspyl2: (TS28, RNA in situ) PMID:16602821; (TS28, RNA in situ) PMID:16374801; 4 more
- Tst: (TS22, RNA in situ) PMID:14681479
- Ttc28 (tetratricopeptide repeat domain 28): (TS28, RNA in situ) PMID:16602821; (TS22, RNA in situ) PMID:34321999
- Ttc3: (TS28, RNA in situ) PMID:10473140; (TS22, RNA in situ) PMID:14681479
- Ttc7b: (TS28, RNA in situ) PMID:15226823
- Ttc8: (TS28, RT-PCR) PMID:25776555
- Ttr: (TS28, RNA in situ) PMID:15226823; (TS28, RNA in situ) PMID:16602821; 4 more
- Ttyh1: (TS22, immunohistochemistry) PMID:20568244; (TS22, RNA in situ) PMID:14681479; 1 more
- Tub: (TS28, RNA in situ) PMID:9700199; (TS25, RNA in situ) PMID:9700199; 2 more
- Tuba1a: (TS28, RT-PCR) PMID:20466094; (TS28, RNA in situ) PMID:17584854
- Tuba1b: (TS23, RNA in situ) PMID:16919471
- Tuba1c (tubulin, alpha 1C): (TS23, RNA in situ) PMID:16919471
- Tuba4a: (TS24, RNA in situ) PMID:15226823; (TS28, RNA in situ) PMID:15226823
- Tuba8: (TS28, RT-PCR) PMID:20466094; (TS21, RNA in situ) PMID:19896110; 3 more
- Tubb2a: (TS28, RT-PCR)
- Tubb2b: (TS28, RT-PCR) PMID:20466094
- Tubb3: (TS28, western) PMID:26094033; (TS28, western) PMID:19546860; 111 more
- Tubb4a: (TS28, knock-in reporter) PMID:24194600; (TS22, RNA in situ) PMID:14681479; 1 more
- Tubb5: (TS20, RNA in situ) PMID:23246003; (TS24, RNA in situ) PMID:23246003; 2 more
- Tube1: (TS28, RNA in situ) PMID:16602821
- Tubg1: (TS20, western) PMID:38086550; (TS28, immunohistochemistry) PMID:35259752; 2 more
- Tubg2: (TS28, immunohistochemistry) PMID:35259752; (TS20, western) PMID:38086550; 2 more
- Tubgcp2: (TS20, western) PMID:38086550; (TS23, RNA in situ) PMID:21267068; 1 more
- Tubgcp3: (TS28, western) PMID:38086550; (TS20, western) PMID:38086550
- Tubgcp4: (TS20, western) PMID:38086550
- Tug1: (TS28, northern) PMID:15797018; (TS27, RNA in situ) PMID:15797018
- Tulp3 (TUB like protein 3): (TS28, knock-in reporter) PMID:24194600
- Tunar: (TS28, immunohistochemistry) PMID:35036403; (TS23, immunohistochemistry) PMID:35036403
- Tusc3 (tumor suppressor candidate 3): (TS22, RNA in situ) PMID:14681479
- Tut1 (terminal uridylyl transferase 1, U6 snRNA-specific): (TS27, RNA in situ) PMID:16033648; (TS21, RNA in situ) PMID:16033648
- Twf1: (TS28, RNA in situ) PMID:15226823; (TS22, RNA in situ) PMID:14681479
- Twist1 (twist basic helix-loop-helix transcription factor 1): (TS28, RNA in situ) PMID:16602821
- Twsg1: (TS28, RT-PCR)
- Txndc12: (TS22, RNA in situ) PMID:14681479
- Txnip: (TS22, RNA in situ) PMID:14681479; (TS23, RT-PCR) PMID:34708032
- Txnl1: (TS28, RNA in situ) PMID:16438969; (TS28, immunohistochemistry) PMID:16438969
- Txnrd1: (TS22, RNA in situ) PMID:14681479
- Txnrd2: (TS28, RT-PCR) PMID:14614146
- Tymp: (TS28, RNA in situ) PMID:16602821
- Tyms: (TS22, RNA in situ) PMID:14681479
- Tyr: (TS28, RNA in situ) PMID:16602821
- Tyw1: (TS28, knock-in reporter) PMID:24194600
- Tyw3: (TS20, RT-PCR) PMID:31097699
- U2af1: (TS27, RNA in situ) PMID:16033648; (TS21, RNA in situ) PMID:16033648
- U2af2: (TS21, RNA in situ) PMID:16033648; (TS27, RNA in situ) PMID:16033648
- U2surp: (TS21, RNA in situ) PMID:16033648; (TS27, RNA in situ) PMID:16033648
- Ube2a: (TS28, knock-in reporter) PMID:24194600
- Ube2b: (TS28, knock-in reporter) PMID:24194600
- Ube2c: (TS20, RNA in situ) PMID:34163074
- Ube2e1: (TS22, RNA in situ) PMID:22783725; (TS20, RNA in situ) PMID:22783725; 1 more
- Ube2g2: (TS22, RNA in situ) PMID:14681479
- Ube2h: (TS28, RT-PCR)
- Ube2i: (TS20, RNA in situ) PMID:11025202
- Ube2k: (TS28, RNA in situ) PMID:15226823; (TS22, RNA in situ) PMID:14681479
- Ube2m: (TS28, knock-in reporter) PMID:24194600
- Ube2o (ubiquitin-conjugating enzyme E2O): (TS28, knock-in reporter) PMID:24194600
- Ube3a: (TS26, western) PMID:23283345; (TS26, RT-PCR) PMID:23283345; 11 more
- Ube3b: (TS20, RNA in situ) PMID:23200864; (TS22, RNA in situ) PMID:14681479; 2 more
- Ube3c: (TS22, RNA in situ) PMID:14681479
- Ube4b: (TS22, RNA in situ) PMID:14681479
- Ubn2 (ubinuclein 2): (TS28, RNA in situ) PMID:16602821
- Ubr4: (TS22, RNA in situ) PMID:14681479
- Ubxn7 (UBX domain protein 7): (TS28, knock-in reporter) PMID:24194600
- Uchl1: (TS28, RT-PCR); (TS28, knock-in reporter); 7 more
- Uck2: (TS22, RNA in situ) PMID:14681479
- Ucp1: (TS23, RT-PCR) PMID:28276603; (TS26, RT-PCR) PMID:28276603; 1 more
- Ucp2: (TS26, RT-PCR) PMID:28276603; (TS23, RT-PCR) PMID:28276603; 1 more
- Ucp3: (TS23, RT-PCR) PMID:28276603; (TS26, RT-PCR) PMID:28276603; 1 more
- Ufd1: (TS28, RT-PCR) PMID:14614146; (TS28, immunohistochemistry) PMID:14614146
- Ufl1: (TS25, immunohistochemistry) PMID:20531390
- Ugcg: (TS28, RT-PCR) PMID:19362146
- Ugdh (UDP-glucose dehydrogenase): (TS22, RNA in situ) PMID:14681479
- Ugp2: (TS25, RT-PCR) PMID:27215380
- Ugt2b34: (TS22, RNA in situ) PMID:14681479
- Uhmk1: (TS21, RNA in situ) PMID:16033648
- Uhrf1: (TS27, RNA in situ) PMID:15618518; (TS21, RNA in situ) PMID:15618518
- Uhrf2: (TS21, RNA in situ) PMID:15618518
- Ulk1 (unc-51 like kinase 1): (TS26, western) PMID:29099309; (TS24, RT-PCR) PMID:42072352; 5 more
- Ulk2: (TS26, RT-PCR) PMID:29099309; (TS22, RNA in situ) PMID:14681479
- Ulk3: (TS26, RT-PCR) PMID:29099309
- Ulk4: (TS28, immunohistochemistry) PMID:24284070; (TS28, western) PMID:24284070; 1 more
- Umad1: (TS28, RNA in situ) PMID:16602821
- Unc13b: (TS28, RNA in situ) PMID:16602821
- Unc5a: (TS28, RNA in situ) PMID:23457482
- Unc5b: (TS23, RNA in situ) PMID:21673655; (TS23, RNA in situ) PMID:21267068
- Unc5c: (TS28, RNA in situ) PMID:21862448; (TS28, RNA in situ) PMID:23457482; 1 more
- Unc5cl: (TS28, RNA in situ) PMID:16602821
- Unc5d: (TS28, RT-PCR) PMID:31317506; (TS22, RT-PCR) PMID:31317506; 2 more
- Unc93b1: (TS28, immunohistochemistry) PMID:34589086
- Uncx: (TS22, RNA in situ) PMID:14681479; (TS28, RNA in situ) PMID:16602821
- Unk: (TS23, immunohistochemistry) PMID:25737280
- Upf2: (TS23, western) PMID:38697111; (TS28, western) PMID:38697111; 3 more
- Upf3a: (TS26, immunohistochemistry) PMID:23821644; (TS28, RNA in situ) PMID:23821644; 1 more
- Upf3b (UPF3 regulator of nonsense transcripts homolog B (yeast)): (TS28, immunohistochemistry) PMID:23821644
- Uqcc2: (TS20, RT-PCR) PMID:31097699
- Uqcc6: (TS26, RT-PCR) PMID:38514619
- Uqcr10: (TS22, RNA in situ) PMID:14681479
- Uqcr11: (TS22, RNA in situ) PMID:14681479
- Uqcrb: (TS22, RNA in situ) PMID:14681479
- Uqcrc1: (TS22, RNA in situ) PMID:14681479
- Uqcrc2: (TS25, western) PMID:27215380; (TS22, RNA in situ) PMID:14681479
- Uqcrh: (TS22, RNA in situ) PMID:14681479
- Uqcrq: (TS28, RNA in situ) PMID:16901643; (TS22, RNA in situ) PMID:14681479
- Uri1: (TS28, immunohistochemistry) PMID:9878255
- Urod: (TS22, RNA in situ) PMID:14681479
- Uros (uroporphyrinogen III synthase): (TS22, RNA in situ) PMID:14681479
- Usf1: (TS21, RNA in situ) PMID:15618518; (TS27, RNA in situ) PMID:15618518
- Usf3: (TS28, knock-in reporter) PMID:24194600
- Uso1: (TS28, RNA in situ) PMID:16602821
- Usp10: (TS28, RT-PCR)
- Usp14: (TS28, RNA in situ) PMID:16602821; (TS28, knock-in reporter) PMID:24194600
- Usp16: (TS22, RNA in situ) PMID:14681479
- Usp2: (TS28, knock-in reporter) PMID:24194600
- Usp22: (TS28, knock-in reporter) PMID:24194600
- Usp25: (TS21, RNA in situ) PMID:10644437; (TS24, RNA in situ) PMID:10644437
- Usp27x: (TS28, RNA in situ) PMID:16602821
- Usp29: (TS28, RNA in situ) PMID:10958632
- Usp3: (TS28, knock-in reporter) PMID:24194600
- Usp33: (TS28, western) PMID:27528230
- Usp38: (TS28, knock-in reporter) PMID:24194600
- Usp8: (TS28, immunohistochemistry) PMID:20633544; (TS27, immunohistochemistry) PMID:20633544
- Usp9x: (TS28, RT-PCR) PMID:9384609
- Ust: (TS21, RT-PCR) PMID:18079434
- Utp20: (TS20, RT-PCR) PMID:31097699
- Utp3 (UTP3 small subunit processome component): (TS25, RNA in situ) PMID:11404095; (TS27, RNA in situ) PMID:11404095; 2 more
- Utrn (utrophin): (TS28, RT-PCR); (TS28, RNA in situ) PMID:7731967
- Vamp2: (TS28, western) PMID:42072352; (TS22, RNA in situ) PMID:14681479; 4 more
- Vamp8: (TS28, knock-in reporter) PMID:24194600
- Vangl1: (TS28, RNA in situ) PMID:16487141
- Vangl2: (TS27, western) PMID:31909712; (TS28, RNA in situ) PMID:16487141; 1 more
- Vars1: (TS22, RNA in situ) PMID:14681479
- Vasp: (TS27, western) PMID:10069337; (TS28, western) PMID:10069337; 1 more
- Vat1l: (TS28, RNA in situ) PMID:16602821
- Vav2: (TS26, RT-PCR) PMID:27984743
- Vax1: (TS25, RT-PCR) PMID:23416452; (TS28, knock-in reporter) PMID:24194600; 4 more
- Vcam1: (TS28, RNA in situ) PMID:16602821
- Vcan: (TS21, immunohistochemistry) PMID:26385570; (TS23, immunohistochemistry) PMID:26385570; 1 more
- Vcl (vinculin): (TS28, western) PMID:12133899; (TS28, RT-PCR)
- Vcp: (TS26, western) PMID:15145078
- Vdac1: (TS27, western) PMID:19646951; (TS28, RNA in situ) PMID:16602821; 1 more
- Vdac2: (TS22, RNA in situ) PMID:14681479
- Vegfa: (TS24, immunohistochemistry) PMID:41015105; (TS20, immunohistochemistry) PMID:9792673; 1 more
- Vegfb: (TS28, RT-PCR); (TS28, RNA in situ) PMID:16602821; 2 more
- Vezf1: (TS21, RNA in situ) PMID:15618518
- Vezt: (TS28, RNA in situ) PMID:20188128; (TS28, knock-in reporter) PMID:24194600
- Vgll3: (TS28, RNA in situ) PMID:19118645
- Vil1: (TS28, RT-PCR)
- Vim: (TS26, immunohistochemistry) PMID:31699896; (TS22, RNA in situ) PMID:14681479
- Vip: (TS28, RNA in situ) PMID:30377227; (TS28, RT-PCR) PMID:9927324; 1 more
- Vipr1: (TS21, RT-PCR) PMID:12417650
- Vipr2: (TS21, RT-PCR) PMID:12417650
- Vldlr: (TS27, RT-PCR) PMID:19393635; (TS28, RNase protection) PMID:19393635; 6 more
- Vma22: (TS23, RNA in situ) PMID:16378758; (TS21, RNA in situ) PMID:16378758; 1 more
- Vmn1r26 (vomeronasal 1 receptor 26): (TS21, RNA in situ) PMID:16033648; (TS27, RNA in situ) PMID:16033648
- Vopp1: (TS28, RNA in situ) PMID:15226823; (TS28, knock-in reporter) PMID:24194600
- Vps13a: (TS28, RNA in situ) PMID:16602821
- Vps13b (vacuolar protein sorting 13B): (TS28, RT-PCR) PMID:37573958
- Vps13c: (TS26, RT-PCR) PMID:27984743
- Vps26b: (TS27, RNA in situ) PMID:15618518; (TS21, RNA in situ) PMID:15618518
- Vps26c: (TS28, RT-PCR) PMID:16123981; (TS22, RNA in situ) PMID:14681479; 1 more
- Vps35: (TS28, RT-PCR)
- Vps37d: (TS28, knock-in reporter) PMID:24194600
- Vps39: (TS28, knock-in reporter) PMID:24194600
- Vps4a (vacuolar protein sorting 4A): (TS28, knock-in reporter) PMID:24194600
- Vps72: (TS21, RNA in situ) PMID:15618518; (TS28, RNA in situ) PMID:16602821; 1 more
- Vps9d1: (TS28, knock-in reporter) PMID:24194600
- Vrk2: (TS23, RNA in situ) PMID:21267068
- Vsnl1 (visinin-like 1): (TS28, RNA in situ) PMID:16602821
- Vsx2 (visual system homeobox 2): (TS28, RNA in situ) PMID:16602821
- Wac: (TS28, western) PMID:37402055; (TS22, immunohistochemistry) PMID:37402055
- Wars1: (TS22, RNA in situ) PMID:14681479; (TS28, RNA in situ) PMID:16602821
- Wars2: (TS22, RNA in situ) PMID:14681479
- Wasf1: (TS27, RT-PCR) PMID:30687000; (TS27, western) PMID:30687000; 8 more
- Wasf2: (TS28, western) PMID:12716942
- Wasf3: (TS28, western) PMID:12716942
- Washc1: (TS23, RNA in situ) PMID:16919471
- Washc3: (TS28, RNA in situ) PMID:16602821
- Wbp1l: (TS28, knock-in reporter) PMID:24194600
- Wdpcp: (TS28, RT-PCR) PMID:34518561
- Wdr1: (TS28, knock-in reporter) PMID:24194600
- Wdr11: (TS22, RNA in situ) PMID:20887964
- Wdr12: (TS28, knock-in reporter) PMID:24194600; (TS28, RNA in situ) PMID:16602821
- Wdr13: (TS28, RNA in situ) PMID:16602821
- Wdr45 (WD repeat domain 45): (TS23, immunohistochemistry) PMID:34799629; (TS28, western) PMID:34799629; 3 more
- Wdr46: (TS28, RNA in situ) PMID:16602821
- Wdr47: (TS26, immunohistochemistry) PMID:39609633
- Wdr5: (TS22, western) PMID:23178126
- Wdr62: (TS21, immunohistochemistry) PMID:20890279; (TS23, immunohistochemistry) PMID:20729831; 1 more
- Wdr81: (TS20, RT-PCR) PMID:35013230; (TS22, RT-PCR) PMID:35013230; 1 more
- Wdr83: (TS23, immunohistochemistry) PMID:41381792; (TS28, immunohistochemistry) PMID:37509073
- Wdr83os: (TS28, RNA in situ) PMID:15226823
- Wfdc2: (TS28, RNA in situ) PMID:16602821
- Wfs1: (TS28, RNA in situ) PMID:24694561; (TS26, RNA in situ) PMID:24694561; 2 more
- Whamm (WAS protein homolog associated with actin, golgi membranes and microtubules): (TS28, knock-in reporter) PMID:24194600
- Wif1: (TS22, RNA in situ) PMID:14681479; (TS22, RNA in situ) PMID:18586116; 2 more
- Wipf1: (TS27, RT-PCR) PMID:23416452; (TS25, RT-PCR) PMID:23416452; 2 more
- Wiz: (TS27, RNA in situ) PMID:9795207; (TS24, RNA in situ) PMID:9795207; 4 more
- Wnk1 (WNK lysine deficient protein kinase 1): (TS22, RNA in situ) PMID:14681479; (TS22, RNA in situ) PMID:34384519; 1 more
- Wnk2: (TS22, RNA in situ) PMID:34384519
- Wnt1: (TS28, RT-PCR); (TS28, RNA in situ) PMID:16602821
- Wnt10a: (TS28, northern) PMID:8875992
- Wnt10b: (TS22, RNA in situ) PMID:14681479
- Wnt11: (TS28, RT-PCR)
- Wnt2b (wingless-type MMTV integration siteWNT): (TS22, RNA in situ) PMID:14681479; (TS20, RNA in situ) PMID:12668639; 2 more
- Wnt3: (TS23, RT-PCR) PMID:29184203; (TS28, RT-PCR)
- Wnt3a: (TS20, RNA in situ) PMID:21467208; (TS23, RT-PCR) PMID:29184203; 1 more
- Wnt4: (TS22, RNA in situ) PMID:14681479
- Wnt5a: (TS28, RT-PCR); (TS23, RT-PCR) PMID:29184203
- Wnt5b: (TS28, RNA in situ) PMID:16602821; (TS23, RT-PCR) PMID:29184203; 1 more
- Wnt6: (TS22, RNA in situ) PMID:14681479; (TS22, RNA in situ) PMID:19521500
- Wnt7a: (TS22, RNA in situ) PMID:17953485; (TS22, RNA in situ) PMID:14681479; 2 more
- Wnt7b (WNT family member 7B): (TS23, RT-PCR) PMID:29184203; (TS22, RNA in situ) PMID:14681479; 1 more
- Wnt8a (WNT family member 8A): (TS22, RNA in situ) PMID:14681479
- Wnt8b: (TS23, RT-PCR) PMID:29184203; (TS22, RNA in situ) PMID:14681479
- Wnt9a (WNT family member 9A): (TS22, RNA in situ) PMID:14681479
- Wnt9b: (TS22, RNA in situ) PMID:14681479; (TS23, RT-PCR) PMID:29184203
- Wrap73: (TS23, RNA in situ) PMID:21267068
- Wt1: (TS22, RNA in situ) PMID:14681479
- Wwox: (TS24, immunohistochemistry) PMID:15026124; (TS28, immunohistochemistry) PMID:15026124; 5 more
- Xab2: (TS28, RNA in situ) PMID:15226823
- Xbp1 (X-box binding protein 1): (TS21, RNA in situ) PMID:15618518; (TS28, RNA in situ) PMID:17890727
- Xcr1: (TS28, RNA in situ) PMID:16602821
- Xiap: (TS28, RT-PCR)
- Xlr3a: (TS27, RT-PCR) PMID:15908953; (TS28, RT-PCR) PMID:15908953; 1 more
- Xlr3b: (TS22, RT-PCR) PMID:15908953; (TS28, RT-PCR) PMID:15908953; 1 more
- Xlr4b: (TS27, RT-PCR) PMID:15908953; (TS28, RT-PCR) PMID:15908953; 1 more
- Xlr4c: (TS22, RT-PCR) PMID:15908953; (TS27, RT-PCR) PMID:15908953
- Xpnpep3: (TS28, knock-in reporter) PMID:24194600
- Xpo1: (TS24, immunohistochemistry) PMID:32008040; (TS22, RNA in situ) PMID:14681479; 1 more
- Xpo4: (TS28, RNA in situ) PMID:16602821
- Xrcc1: (TS28, RT-PCR)
- Xrcc4: (TS20, RT-PCR) PMID:38459149
- Xrcc5: (TS26, immunohistochemistry) PMID:14576192
- Xrcc6: (TS26, immunohistochemistry) PMID:14576192
- Xylt2: (TS22, RNA in situ) PMID:14681479
- Yars1: (TS22, RNA in situ) PMID:14681479
- Yars2: (TS20, RT-PCR) PMID:31097699; (TS22, RNA in situ) PMID:14681479
- Ybx3: (TS28, RNA in situ) PMID:15226823
- Yju2: (TS28, knock-in reporter) PMID:24194600
- Ylpm1: (TS28, knock-in reporter) PMID:24194600
- Yod1: (TS28, knock-in reporter) PMID:24194600
- Ypel1: (TS28, knock-in reporter) PMID:24194600
- Ywhab: (TS28, western) PMID:23791194; (TS28, western) PMID:34942119; 6 more
- Ywhae: (TS23, RNA in situ) PMID:7750640; (TS20, RNA in situ) PMID:7750640; 1 more
- Ywhag: (TS28, RNA in situ) PMID:16602821; (TS22, RNA in situ) PMID:14681479
- Ywhah: (TS28, RNA in situ) PMID:16602821; (TS28, RT-PCR); 1 more
- Ywhaq: (TS28, RT-PCR)
- Ywhaz: (TS28, RT-PCR); (TS28, RNA in situ) PMID:16602821
- Yy1: (TS22, western) PMID:38956165; (TS23, RT-PCR) PMID:31097699; 8 more
- Yy2: (TS28, RT-PCR) PMID:27791185
- Zap70: (TS28, RNA in situ) PMID:7553892
- Zbtb16: (TS22, RNA in situ) PMID:14681479
- Zbtb18: (TS24, RT-PCR) PMID:17447250; (TS26, western) PMID:33903225; 16 more
- Zbtb20: (TS28, RNA in situ) PMID:16602821; (TS24, immunohistochemistry) PMID:11744704; 4 more
- Zbtb4: (TS28, knock-in reporter) PMID:24194600
- Zbtb43: (TS28, knock-in reporter) PMID:24194600
- Zbtb5: (TS28, knock-in reporter) PMID:24194600
- Zbtb6: (TS21, RNA in situ) PMID:15618518; (TS27, RNA in situ) PMID:15618518
- Zbtb7a: (TS21, RNA in situ) PMID:15618518
- Zc3h14: (TS22, RNA in situ) PMID:22028030
- Zc3h4: (TS28, RNA in situ) PMID:15226823
- Zcchc10: (TS27, RNA in situ) PMID:16033648; (TS21, RNA in situ) PMID:16033648
- Zcchc12 (zinc finger, CCHC domain containing 12): (TS27, RNA in situ) PMID:16033648
- Zcchc13: (TS27, RNA in situ) PMID:16033648; (TS21, RNA in situ) PMID:16033648
- Zcchc14: (TS21, RNA in situ) PMID:15618518
- Zcchc17: (TS21, RNA in situ) PMID:16033648; (TS27, RNA in situ) PMID:16033648
- Zcchc18 (zinc finger, CCHC domain containing 18): (TS21, RNA in situ) PMID:16033648; (TS27, RNA in situ) PMID:16033648
- Zcchc4: (TS27, RNA in situ) PMID:16033648; (TS21, RNA in situ) PMID:16033648
- Zcchc7: (TS21, RNA in situ) PMID:16033648; (TS27, RNA in situ) PMID:16033648
- Zcrb1: (TS21, RNA in situ) PMID:16033648; (TS27, RNA in situ) PMID:16033648
- Zdbf2: (TS27, RT-PCR) PMID:24589776; (TS28, RT-PCR) PMID:24589776
- Zdhhc13: (TS22, RNA in situ) PMID:19521500
- Zdhhc2: (TS28, RNA in situ) PMID:15226823; (TS28, RNA in situ) PMID:21862448
- Zdhhc24: (TS28, knock-in reporter) PMID:24194600
- Zdhhc8: (TS28, RT-PCR) PMID:14614146
- Zeb1: (TS28, RNA in situ) PMID:16602821
- Zeb2: (TS22, RNA in situ) PMID:16957952; (TS22, RNA in situ) PMID:14681479; 4 more
- Zer1: (TS28, RNA in situ) PMID:16602821
- Zfand2a: (TS23, RNA in situ) PMID:16919471
- Zfand5: (TS22, RNA in situ) PMID:14681479
- Zfhx2: (TS24, knock-in reporter) PMID:16257534; (TS23, RNA in situ) PMID:23300874; 2 more
- Zfhx2os: (TS24, knock-in reporter) PMID:16257534; (TS24, RNA in situ) PMID:16257534; 1 more
- Zfhx3: (TS21, RNA in situ) PMID:15618518; (TS27, RNA in situ) PMID:15618518
- Zfp106: (TS24, RNA in situ) PMID:15656981
- Zfp2: (TS28, RNA in situ) PMID:3409867; (TS25, RNA in situ) PMID:3409867
- Zfp207: (TS28, RNA in situ) PMID:16602821; (TS21, RNA in situ) PMID:15618518
- Zfp24: (TS21, RNA in situ) PMID:18096443; (TS21, RNA in situ) PMID:15618518; 1 more
- Zfp281: (TS22, RNA in situ) PMID:19521500
- Zfp322a: (TS28, RNA in situ) PMID:16602821
- Zfp326: (TS21, RNA in situ) PMID:15618518
- Zfp334: (TS28, knock-in reporter) PMID:24194600
- Zfp335: (TS26, western) PMID:23178126; (TS21, western) PMID:23178126; 4 more
- Zfp346: (TS28, knock-in reporter) PMID:24194600
- Zfp354a: (TS28, RT-PCR)
- Zfp354c: (TS24, immunohistochemistry) PMID:12070276
- Zfp358: (TS22, RNA in situ) PMID:14681479; (TS21, RNA in situ) PMID:15618518
- Zfp36 (zinc finger protein 36): (TS28, RT-PCR)
- Zfp36l1: (TS28, RT-PCR); (TS20, RNA in situ) PMID:39664574
- Zfp385a: (TS28, RNA in situ) PMID:16602821
- Zfp39: (TS21, RNA in situ) PMID:15618518
- Zfp420: (TS28, knock-in reporter) PMID:24194600
- Zfp423: (TS22, RNA in situ) PMID:14681479
- Zfp462: (TS21, RNA in situ) PMID:17207666
- Zfp488: (TS28, RNA in situ) PMID:16908628
- Zfp503: (TS22, RNA in situ) PMID:30635555
- Zfp516: (TS22, RNA in situ) PMID:14681479
- Zfp521: (TS28, RNA in situ) PMID:16602821; (TS23, RNA in situ) PMID:28213137; 2 more
- Zfp524: (TS21, RNA in situ) PMID:15618518
- Zfp536: (TS28, immunohistochemistry) PMID:19398580; (TS27, RNA in situ) PMID:15618518; 1 more
- Zfp553: (TS21, RNA in situ) PMID:15618518
- Zfp558: (TS22, RNA in situ) PMID:14681479
- Zfp568: (TS28, RNA in situ) PMID:16602821
- Zfp57: (TS21, RNA in situ) PMID:15618518; (TS22, RNA in situ) PMID:42000103; 1 more
- Zfp580: (TS28, knock-in reporter) PMID:24194600
- Zfp59 (zinc finger protein 59): (TS21, RNA in situ) PMID:15618518
- Zfp60: (TS27, RNA in situ) PMID:15618518; (TS28, knock-in reporter) PMID:24194600; 1 more
- Zfp608 (zinc finger protein 608): (TS22, RNA in situ) PMID:21873192
- Zfp609: (TS28, knock-in reporter) PMID:24194600
- Zfp638: (TS21, RNA in situ) PMID:15618518; (TS21, RNA in situ) PMID:16033648; 1 more
- Zfp668 (zinc finger protein 668): (TS27, RNA in situ) PMID:15618518
- Zfp688: (TS28, RNA in situ) PMID:15226823
- Zfp689: (TS28, knock-in reporter) PMID:24194600
- Zfp7: (TS22, RNA in situ) PMID:42000103
- Zfp704: (TS28, RNA in situ) PMID:16602821
- Zfp740: (TS21, RNA in situ) PMID:15618518
- Zfp750: (TS23, RNA in situ) PMID:21267068
- Zfp758 (zinc finger protein 758): (TS28, RNA in situ) PMID:16602821
- Zfp773: (TS21, RNA in situ) PMID:15618518
- Zfp777: (TS27, RNA in situ) PMID:15618518
- Zfp788: (TS22, RNA in situ) PMID:14681479
- Zfp821: (TS21, RNA in situ) PMID:15618518
- Zfp830: (TS28, knock-in reporter) PMID:24194600
- Zfp831: (TS28, knock-in reporter) PMID:24194600
- Zfp862-ps (zinc finger protein 862, pseudogene): (TS21, RNA in situ) PMID:15618518; (TS27, RNA in situ) PMID:15618518
- Zfp871: (TS28, knock-in reporter) PMID:24194600
- Zfp945: (TS28, RNA in situ) PMID:16602821
- Zfp961: (TS28, RNA in situ) PMID:16602821; (TS28, knock-in reporter) PMID:24194600
- Zfpl1: (TS28, knock-in reporter) PMID:24194600
- Zfpm1: (TS22, RNA in situ) PMID:14681479
- Zfyve19: (TS28, RNA in situ) PMID:16602821
- Zfyve21: (TS28, knock-in reporter) PMID:24194600
- Zhx2: (TS23, western) PMID:19515908
- Zhx3: (TS22, RNA in situ) PMID:14681479
- Zic1: (TS28, RT-PCR) PMID:14667578; (TS28, RNA in situ) PMID:16602821
- Zic3: (TS28, RNase protection) PMID:8557628
- Zic4: (TS21, RNA in situ) PMID:15618518
- Zic5: (TS20, RNA in situ) PMID:15736266; (TS21, RNA in situ) PMID:15618518; 1 more
- Zik1: (TS21, RNA in situ) PMID:15618518
- Zkscan3: (TS27, RNA in situ) PMID:15618518
- Zmat2: (TS21, RNA in situ) PMID:15618518
- Zmat3: (TS20, RT-PCR) PMID:38459149
- Zmiz2: (TS28, knock-in reporter) PMID:24194600; (TS21, RNA in situ) PMID:15618518
- Zmynd15 (zinc finger, MYND-type containing 15): (TS28, RNA in situ) PMID:16602821
- Zmynd8: (TS26, RT-PCR) PMID:27984743
- Znhit2 (zinc finger, HIT domain containing 2): (TS28, RNA in situ) PMID:10602999; (TS25, RNA in situ) PMID:10602999; 1 more
- Znrd2: (TS28, RNA in situ) PMID:10512749
- Zrsr2: (TS21, RNA in situ) PMID:16033648; (TS28, RT-PCR); 1 more
- Zrsr2-ps1 (zinc finger (CCCH type), RNA binding motif and serine/arginine rich 2, pseudogene 1): (TS27, RNA in situ) PMID:16033648; (TS21, RNA in situ) PMID:16033648
- Zscan20: (TS23, RNA in situ) PMID:21267068
- Zscan21: (TS21, RNA in situ) PMID:15618518; (TS28, knock-in reporter) PMID:24194600
- Zscan22: (TS28, RNA in situ) PMID:16602821
- Zswim6: (TS22, RNA in situ) PMID:22028030
- Zswim8: (TS28, RNA in situ) PMID:15226823
- Zwint: (TS28, RNA in situ) PMID:16602821
- Zyx: (TS21, RNA in situ) PMID:15618518

Identifier: EMAPA:17544
Parent terms: part of telencephalon; part of cerebral hemisphere gray matter
Child terms with annotated genes: cerebral cortex mantle layer (267); cerebral cortex marginal layer (387); cerebral cortex ventricular layer (2597); cortical subplate (267); cerebral cortex subventricular zone (1249); cerebral cortex ventricular zone (176); cortical plate (2464); cerebral cortex intermediate zone (978); cerebral cortex marginal zone (90); neocortex (3261); cerebral cortex vascular element (32); cortical preplate (98)
